Arl16
Mus musculus, miEAA, miRTarBase mature

microRNAs (6):
- mmu-miR-129-5p
- mmu-miR-3110-5p
- mmu-miR-3473d
- mmu-miR-5125
- mmu-miR-674-5p
- mmu-miR-875-3p
